# myo-inositol:proton symporter activity

Organism: Canis lupus familiaris
Source: Gene Ontology annotations
Aspect: molecular function
Evidence codes: IBA biological aspect of ancestor; IEA electronic annotation

Enables the transfer of a solute or solutes from one side of a membrane to the other according to the reaction: myo-inositol(out) + H+(out) = myo-inositol(in) + H+(in).

Genes annotated directly (1):
- SLC2A13 (solute carrier family 2 member 13): enables, IBA; IEA

Identifier: GO:0005366
Synonyms: myo-inositol:hydrogen symporter activity
Parent terms: is a myo-inositol transmembrane transporter activity; is a solute:proton symporter activity
